# positive regulation of cilium movement

Organism: Mus musculus
Source: Gene Ontology annotations
Aspect: biological process
Evidence codes: IMP mutant phenotype

Any process that increases the rate, frequency, or extent of cilium movement, the directed, self-propelled movement of a cilium.

Genes annotated directly (1):
- Ttll6 (tubulin tyrosine ligase-like family, member 6): acts upstream of or within, IMP PMID:23897886

Further genes annotated to more specific terms (17):
Tac2, Rnase9, Irgc, Tacr1, Spinkl, Tacr2, Ccr6, Rnase10, Adam7, Defb1, Iqcf1, Tacr3, Or4m1, Tac4, Tac1, Prdm14, Cfap69

Identifier: GO:0003353
Synonyms: positive regulation of microtubule-based flagellum movement
Parent terms: is a regulation of cilium movement; is a positive regulation of cellular process
Regulates: positively regulates cilium movement
Child terms with annotated genes: positive regulation of flagellated sperm motility (17)
